Organism: Homo sapiens
Source: Harmonizome dataset CellMarker Gene-Cell Type Associations
Set type: cell type
Association: gene-cell type associations by data aggregation
Measurement: association by data aggregation

Genes (19):
KIR2DS4 KLRD1 KIR3DL2 KIR2DL4 CCR7 NCAM1 NKG7 KIR3DL1 XCL1 KLRC1 CD8A CD3D CD3G KLRF1 KIR2DL1 KIR3DL3 KLRB1 GNLY NCR1

Set: Natural killer cell_Breast_Human
Natural killer cell cell from Breast tissue from Human (CL_0000623) (CellMarker)
